# GR 113808

Organism: Homo sapiens
Source: Probes & Drugs

Targets (12):
- ADRB1 (adrenoceptor beta 1): biochemical pActivity 5.1
- ALOX15 (arachidonate 15-lipoxygenase): biochemical pActivity 4.8
- CHRM1 (cholinergic receptor muscarinic 1): biochemical pActivity 5.2
- CYP1A2 (cytochrome P450 family 1 subfamily A member 2): biochemical pActivity 4.8
- FFP: biochemical pActivity 5.55
- HTR2B (5-hydroxytryptamine receptor 2B): biochemical pActivity 6.06
- HTR3A (5-hydroxytryptamine receptor 3A): biochemical pActivity 6.0
- HTR4 (5-hydroxytryptamine receptor 4): antagonist; biochemical pActivity 10.0; cellular pActivity 9.48
- NFKB1 (nuclear factor kappa B subunit 1): biochemical pActivity 5.0
- NFO: biochemical pActivity 5.05
- NPSR1 (neuropeptide S receptor 1): biochemical pActivity 6.6
- PMP22 (peripheral myelin protein 22): biochemical pActivity 4.07
